Organism: Rattus norvegicus
Source: Rat Genome Database disease ontology annotations
Evidence codes: ISO sequence orthology

Genes annotated directly (15):
- Cacna1c (calcium voltage-gated channel subunit alpha1 C): ISO from ClinVar PMID:25741868
- Dsc2 (desmocollin 2): ISO from ClinVar PMID:25741868
- Flnc (filamin C): ISO from ClinVar PMID:17576681
- Il2ra (interleukin 2 receptor subunit alpha): ISO from ClinVar PMID:23261300
- Lmna (lamin A/C): ISO from ClinVar PMID:26573435
- Masp2 (MBL associated serine protease 2): ISO from ClinVar PMID:25741868
- Mybpc3 (myosin binding protein C3): ISO from ClinVar PMID:11499719
- Nos3 (nitric oxide synthase 3): ISO from CTD PMID:11761419
- Prkag2 (protein kinase AMP-activated non-catalytic subunit gamma 2): ISO from ClinVar PMID:24033266
- Ptpn11 (protein tyrosine phosphatase, non-receptor type 11): ISO from ClinVar PMID:25741868
- Sec23b (SEC23 B, COPII component): ISO from ClinVar PMID:19561605
- Tab2 (TGF-beta activated kinase 1/MAP3K7 binding protein 2): ISO from ClinVar PMID:25741868
- Tgfb3 (transforming growth factor, beta 3): ISO from ClinVar
- Tgfbr1 (transforming growth factor, beta receptor 1): ISO from ClinVar PMID:10025408
- Tsc2 (TSC complex subunit 2): ISO from ClinVar PMID:25741868

Disease: Ventricular Premature Complexes
A type of cardiac arrhythmia with premature contractions of the HEART VENTRICLES. It is characterized by the premature QRS complex on ECG that is of abnormal shape and great duration (generally >129 msec). It is the most common form of all cardiac arrhythmias. Premature ventricular complexes have no clinical significance except in concurrence with heart diseases.
Identifier: DOID:9007033
Synonyms: Premature Ventricular Beat; Premature Ventricular Beats; Premature Ventricular Complex; Premature Ventricular Contraction; Premature Ventricular Contractions; PVC
Parent terms: is a Premature Cardiac Complexes
